# C-5 methylation of cytosine (GO:0090116)

Organism: Rattus norvegicus
Source: miEAA, GO Annotations indirect mature

microRNAs (1):
rno-miR-29b-3p
